Organism: Homo sapiens
Source: Probes & Drugs

Targets (4):
- MAOA (monoamine oxidase A): biochemical pActivity 4.79
- MAOB (monoamine oxidase B): biochemical pActivity 5.05
- ACHE (acetylcholinesterase (Yt blood group)): biochemical pActivity 4.78
- BCHE (butyrylcholinesterase): covalent; biochemical pActivity 5.12

Compound: PD168469
